# Rbl2 (RB transcriptional corepressor like 2)

Organism: Mus musculus
Source: TFLink, small- and large-scale evidence

Targets (10):
Alb, Birc5, Brca1, Ccna2, Cdc25a, Cdk2, Pcna, Rad51, Sox2, Stmn1
